temporal bone hypoplasia
Mus musculus, Mouse Genome Informatics, Mammalian Phenotype annotations of single-gene genotypes

decrease in the number of normal cells in normal arrangement in the temporal bone, typically resulting in decreased size

Identifier: MP:0004424
Synonyms: hypoplastic temporal bone
Parent terms: is a small temporal bone

Genes whose perturbation gives this phenotype (4):
- Mn1 (Mn1 proto-oncogene, transcriptional regulator): Mn1<tm1Ecz>/Mn1<+> PMID:15870292
- Tbx1 (T-box 1): Tbx1<tm1.1Dsr>/Tbx1<tm1.1Dsr> PMID:25209980
- Tcof1 (treacle ribosome biogenesis factor 1): Tcof1<tm1Mjd>/Tcof1<+> PMID:16938878
- Twist1 (twist basic helix-loop-helix transcription factor 1): Twist1<tm1Bhr>/Twist1<+> PMID:12221714
